Set: Myasthenia Gravis
Species: Homo sapiens
Database: Enrichr library DisGeNET
Set type: genes associated with a disease
Resource: https://www.disgenet.org

Genes (178):
ABCB1, CAMP, HLA-C, C20orf181, VIP, AHSA1, ECD, POLDIP2, MIR155, MIR320A, NTN1, AIRE, DPYSL5, TNF, RIGI, BRINP1, CCR4, IL1A, HLA-DPB1, KRT5, IGF1R, SCFV, MYAS1, IL7, CALCR,
AQP4, CCN2, SMN1, PDCD1, CTSV, UTRN, LOC105369230, EIF3K, CCAR2, CD69, TSLP, RNF19A, CCL5, MIR15A, HLA-B, TNFSF4, LTA, MIR145, ITGAX, ROBO3, CD40LG, CCL22, TLR4, FCGR2A, IFNG,
RBM45, CHRNE, IL17A, IGL, NTRK1, TGFB1, HMGB1, ACHE, IL10, TNFAIP3, ERBB4, GPNMB, CLEC4C, TYMS, PAM, CNTFR, PAX5, PDLIM7, CD83, ISG20, IL2, MAPK3, TNIP1, CXCL10, CHRNB1,
HLA-G, IL4, NCAM1, KIT, PTPN22, CD40, TLR7, MUSK, CRK, IL6, KRT20, CTLA4, DNMT3B, CDKN2A, THM, ESR2, IRF5, CCL21, MTR, CXCL13, INS, PTPRC, IFN1@, IFNB1, CSF1,
IFNA13, MAPK14, MBL2, TEC, HLA-DQA1, FGFR3, CHRNA4, HSPA5, CAV3, MZB1, PMP22, CD86, TLR3, PLAAT4, TRBV20OR9-2, IL12B, ERVW-4, PRF1, TNFRSF4, HLA-DQB1, CASP3, SLC3A2, TNFRSF11A, CFB, SCO1,
CDR3, ADCYAP1, CHRNA1, TBC1D9, TNFSF13B, CBLIF, MIR19B1, LRP4, CXCR3, IL7R, IFIH1, MS4A1, KCNA3, HLA-DOA, IFNA1, HLA-DRB1, POMC, LIF, MBP, HLA-A, LGALS8, FAS, BCHE, TAP2, CCL17,
CTSS, IL1B, SMN2, TTN, CALCA, B3GAT1, IL1RN, GRAP2, LGALS1, MEFV, IL2RA, C2, AIMP2, DOK7, IL2RB, CXCR4, TLR9, GZMB, MIRLET7C, MYOG, MAPK1, ESR1, ADRB2, FOXP3, ACP1,
CR2, OSM, CD28
